Organism: Homo sapiens
Source: Enrichr
Each entry lists genes associated with a disease.

HEMOLYTIC ANEMIA: SPTA1, GNPDA1, PKLR, UBL4A, SLC4A1, ANK1
HEMOLYTIC UREMIC SYNDROME: CFHR1, C1GALT1C1, DGKE, CFHR3, CFH
HEREDITARY ANGIOEDEMA: ACE, ANGPT1, F12, SLC34A1, SERPING1
HEREDITARY NONPOLYPOSIS COLORECTAL CARCINOMA: FANCM, MSH6, BRCA2, MSH2, PMS2, PMS1
HEREDITARY NONPOLYPOSIS COLORECTAL NEOPLASMS: EPCAM, MLH1, MSH6, MSH2, FBXO11, PMS2
HEREDITARY PANCREATITIS: CPA1, PRSS58, SPG7, SPINK1, CTRC, CFTR
HEREDITARY SPHEROCYTOSIS: SPTA1, EPB42, SLC4A1, ANK1, SPTB
HIGH MYOPIA: COL17A1, AP5Z1, KDR, PCSK9, PYGM, WDR36
HISTIOCYTIC MEDULLARY RETICULOSIS: DCLRE1C, SUV39H2, RAG1, IL7R, RAG2
HOYERAAL-HREIDARSSON SYNDROME: DCLRE1B, DKC1, TERT, TINF2, AP4B1
HYDROPS FETALIS: CHRNA1, SLC26A3, RAPSN, FOXP3, L1CAM
HYPER-IGE RECURRENT INFECTION SYNDROME: ZNF341, STAT3, DOCK8, ITGB3, IL6ST, IL6R
HYPERCHOLESTEROLEMIA: GHR, PPP1R17, APOE, PCSK9, LDLRAP1, ABCG5, LDLR, APOB
HYPEREKPLEXIA: GLRA1, ATAD1, GLRB, GPHN, SLC6A5
HYPERINSULINISM: MAP4K2, SLC16A1, KCNJ11, ABCC8, HNF1A, HADH
HYPERPHOSPHATASIA: PIGV, PGAP2, PGAP3, PIGO, PIGW, PIGY
HYPERTELORISM: TFAP2B, SLC12A6, BCL11B, COL5A1, PIK3CA, PAX6
HYPERTENSIVE DISORDER: CELA2A, INF2, PKD1, COL4A5, AGXT
HYPERTRIGLYCERIDEMIA: CELA2A, LIPI, CREB3L3, APOA5, MAPRE2
HYPOPARATHYROIDISM: FLCN, GCM2, FAM111A, PTRH2, GATA3
HYPOPHOSPHATEMIC RICKETS: CLCN5, ENPP1, DMTF1, FGF23, PHEX
HYPOPLASTIC LEFT HEART SYNDROME: FOXP1, TBX1, NOTCH1, GJA1, HAND1, NKX2-5
ICHTHYOSIS: KRT1, SULT2B1, GJB2, COL7A1, ALOX12B, PNPLA1, SDR9C7
IDIOPATHIC GENERALIZED EPILEPSY: RBFOX1, ADGRV1, CACNB4, GABRA1, CASR, RBFOX3, GABRD, CACNA1H
INCIDENTAL DISCOVERY: IFIH1, SPRED1, CHEK2, HFE, SCNN1A, SDHA
INCREASED BONE MINERAL DENSITY: CLCN7, TNFRSF11A, TCIRG1, TNFSF11, LRP5, PLEKHM1
INFERTILITY DISORDER: CCDC39, DNAH5, DNAAF19, GNRHR, NPHP4, DNAI1, DNAAF11
INHERITED BREAST CANCER AND OVARIAN CANCER: RAD51D, CHEK2, ATM, BRCA1, BRCA2, PALB2
INHERITED OBESITY: POMC, DNAH8, ENPP1, UCP3, PPARG, NR0B2, AGRP
INHERITED OVARIAN CANCER: RAD51C, BRIP1, RAD51D, MSH6, BRCA1, BRCA2, MSH2, PALB2
INTELLECTUAL DEFICIENCY: GRIN2B, KLF7, POGZ, KMT2A, SLC2A1, ADNP
IRIDO-CORNEO-TRABECULAR DYSGENESIS: COL4A1, CYP1B1, ELP4, PAX6, PITX2
ISCHEMIC STROKE: NOTCH3, NANOS3, GRN, TTF2, F5
ISOLATED FOCAL CORTICAL DYSPLASIA: PKD1, NTHL1, TSC2, TSC1, MTOR
ISOLATED MACULAR DYSTROPHY: ABCA4, COL4A5, PRPH2, ALPK3, GUCA1ANB-GUCA1A, IMPG1, BEST1
ISOLATED MICROPHTHALMIA: C1QTNF5, ALDH1A3, GDF3, RAX, VRK1, PRSS56, GDF6, VSX2
ISOLATED THORACIC AORTIC ANEURYSM: ACTA2, SKI, MYH11, TGFBR1, FBN1, TGFBR2
JUNCTIONAL EPIDERMOLYSIS BULLOSA: GALK1, COL17A1, LAMB3, ITGB4, MYO6, LAMA4, ITGA6, LAMC2
JUVENILE AMYOTROPHIC LATERAL SCLEROSIS: FUS, ALS2, SYNE1, VRK1, SPG11
JUVENILE MYELOMONOCYTIC LEUKEMIA: ASXL1, NRAS, EVI2A, NF1, PTPN11, CBL

Collection: ClinVar 2025
